Organism: Mus musculus
Source: Alliance of Genome Resources disease annotations
Evidence codes: IEA electronic annotation; TAS traceable author statement

Associated genes (5):
- Traf6 (TNF receptor-associated factor 6): implicated, TAS (Traf6<tm1Jino>) PMID:12060722
- Edar (ectodysplasin-A receptor): implicated, TAS (Edar<Tg(OVE1B)Ove>) PMID:10431242; TAS (Edar<dl>) PMID:17148670; TAS (Edar<dl-J>) PMID:9799834
- Eda (ectodysplasin-A): implicated, TAS (Eda<Ta>) PMID:27590203; TAS (Eda<Ta>) PMID:2348861; TAS (Eda<Ta-6J>) PMID:14506134
- Edaradd (EDAR associated via death domain): implicated via orthology, IEA based on Edaradd (Rno)
- Lef1 (lymphoid enhancer binding factor 1): implicated via orthology, IEA based on LEF1 (Hsa)

Further genes annotated to more specific terms (4):
- Nfkbia (nuclear factor of kappa light polypeptide gene enhancer in B cells inhibitor, alpha)
- Kdf1 (keratinocyte differentiation factor 1)
- Cst6 (cystatin E/M)
- Ikbkg (inhibitor of kappaB kinase gamma)

Disease: hypohidrotic ectodermal dysplasia
An ectodermal dysplasia that is characterized by malformation of ectodermal (skin, hair, teeth and sweat glands) structures including hypotrichosis (sparseness of scalp and body hair), hypohidrosis (reduced ability to sweat), and hypodontia (congenital absence of teeth).
Identifier: DOID:14793
Parent terms: is a hypohidrosis; is a anodontia; is a ectodermal dysplasia; is a hypotrichosis
Child terms with annotated genes: ectodermal dysplasia and immune deficiency (2); ectodermal dysplasia 15 (1); ectodermal dysplasia 12 (1); ectodermal dysplasia 11A (1); ectodermal dysplasia 11B (1); ectodermal dysplasia 10A (1); ectodermal dysplasia 1 (1); ectodermal dysplasia 10B (1)
